# PPM1L

Organism: Homo sapiens
Source: Harmonizome dataset Pathway Commons Protein-Protein Interactions
Set type: interacting protein
Association: protein-protein associations from low-throughput or high-throughput protein-protein interaction data
Measurement: association by data aggregation

protein phosphatase, Mg2+/Mn2+ dependent, 1L. PPM1L, or PP2CE, belongs to the PP2C group of serine/threonine phosphatases, which are distinguished from other phosphatases by their structure, absolute requirement for Mg(2+) or Mn(2+), and insensitivity to okadaic acid. PP2Cs regulate stress-activated protein kinase (SAPK; see MIM 601158) signaling cascades that respond to extracellular stimuli (Jin et al., 2004 [PubMed 15560375]).[supplied by OMIM, Apr 2008] (NCBI Entrez Gene Database, 151742)

Genes (5):
MAP3K7, SMPD4, CERT1, DEGS1, OSBP

Link: http://www.ncbi.nlm.nih.gov/gene/151742
